GO term: recombination hotspot binding
Species: Bos taurus
Database: Gene Ontology annotations
Description: Binding to a genomic region which promotes recombination.
Identifier: GO:0010844
Synonyms: DNA binding, recombination hotspot
Parent terms: is a DNA binding
Aspect: molecular function
Evidence codes: IBA biological aspect of ancestor; IEA electronic annotation

Genes annotated directly (3):
- A0AAA9SSU7: enables, IEA
- G3X834: enables, IBA; IEA
- PRDM9 (PR domain containing 9): enables, IEA
